# enlarged kidney

Organism: Rattus norvegicus
Source: Rat Genome Database, Mammalian Phenotype annotations

larger than average size of the kidney

Genes whose perturbation gives this phenotype (3):
- Abcb1a (ATP binding cassette subfamily B member 1A): PMID:23569176
- Anks6 (ankyrin repeat and sterile alpha motif domain containing 6): PMID:7933831
- Odc1 (ornithine decarboxylase 1): PMID:12716758

Further genes annotated to more specific terms (6):
Hsd11b2, Mc4r, Ctns, Nr4a1, Ahr, Tmem67

Identifier: MP:0003068
Synonyms: increased kidney size; nephromegaly; renal enlargement
Parent terms: is a abnormal kidney size; is a organomegaly
Child terms with annotated genes: increased kidney weight (7)
